microRNA set: EFNA5
Species: Homo sapiens
Database: miEAA, miRTarBase mature

microRNAs (59):
hsa-miR-10a-3p hsa-miR-1179 hsa-miR-1305 hsa-miR-142-5p hsa-miR-335-5p hsa-miR-362-5p hsa-miR-3680-5p hsa-miR-3692-3p hsa-miR-3938 hsa-miR-4263 hsa-miR-4310 hsa-miR-454-5p hsa-miR-4639-3p hsa-miR-4798-3p hsa-miR-4799-5p hsa-miR-496 hsa-miR-500b-5p hsa-miR-501-5p hsa-miR-548a-5p hsa-miR-548ab hsa-miR-548ad-5p hsa-miR-548ae-5p hsa-miR-548ak hsa-miR-548am-5p hsa-miR-548ap-5p
hsa-miR-548aq-5p hsa-miR-548ar-5p hsa-miR-548as-5p hsa-miR-548au-5p hsa-miR-548av-5p hsa-miR-548ay-5p hsa-miR-548b-5p hsa-miR-548bb-5p hsa-miR-548c-5p hsa-miR-548d-5p hsa-miR-548h-5p hsa-miR-548i hsa-miR-548j-5p hsa-miR-548k hsa-miR-548l hsa-miR-548o-5p hsa-miR-548w hsa-miR-548y hsa-miR-559 hsa-miR-5590-3p hsa-miR-576-5p hsa-miR-6715a-3p hsa-miR-6715b-3p hsa-miR-6747-3p hsa-miR-6778-3p
hsa-miR-6787-3p hsa-miR-6791-3p hsa-miR-6794-3p hsa-miR-6829-3p hsa-miR-6836-3p hsa-miR-6883-3p hsa-miR-7157-5p hsa-miR-8054 hsa-miR-92a-3p
